Blue Sclera
Homo sapiens, Harmonizome dataset DisGeNET Gene-Phenotype Associations

Link: https://www.disgenet.org/browser/0/1/0/C0542514
Set type: phenotype
Association: gene-phenotype associations curated from genetic association studies
Measurement: genetic association by data aggregation from genome-wide association and other genetic association studies

Genes (68):
ABCC6, ADAMTS2, ALPL, B3GALT6, BCL11A, C1R, CANT1, CHST14, CHSY1, COG4, COL1A1, COL1A2, COL3A1, COL5A1, COL5A2, CREB3L1, CRTAP, CTSK, CYB5A, CYB5R3, DSE, DVL1, DVL3, ENPP1, ESCO2,
EXOC6B, FBN1, FKBP10, FZD2, GHR, GNAQ, HGD, HSPG2, IGF2, IKBKG, INPPL1, KDM6A, KIFBP, KMT2D, LRP5, MBTPS2, MVK, NFIX, NXN, P4HB, PLOD1, POLR3A, PPIB, PRDM5, PYCR1,
RAP1A, RAP1B, ROR2, SEC24D, SERPINH1, SLC26A2, SLC35A2, SLC39A13, SON, TENT5A, TGFB3, TGFBR1, TGFBR2, TRMT5, WNT1, WNT5A, XYLT1, ZNF469
